Compounds and their targets, DrugCentral
Organism: Homo sapiens
Each line gives the genes, then the name.

ABAT (inhibitor; mechanism of action; enzyme) -> vigabatrin
ABCB1 (pEC50 6.61; transporter); MAP2K1 (inhibitor; mechanism of action; pIC50 8.745; kinase); MAP2K2 (inhibitor; mechanism of action; pIC50 9.036; kinase) -> trametinib
ABCB1 (pIC50 5.18; transporter) -> darunavir
ABCB1 (pIC50 6.13; transporter); NR3C1 (agonist; mechanism of action; pKi 9.15; nuclear hormone receptor); PGR (pEC50 9.9; nuclear hormone receptor) -> mometasone furoate
ABCB1 (transporter); FKBP1A (inhibitor; mechanism of action; pIC50 8.26; enzyme); MTOR (inhibitor; pIC50 8.7; kinase) -> everolimus
ABCB1 (transporter); HRH1 (antagonist; mechanism of action; pIC50 7.16; gpcr) -> acrivastine
ABCB1 (transporter); HRH1 (antagonist; mechanism of action; pKi 7.279; gpcr); NTSR2 (agonist; pKi 6.8; gpcr) -> levocabastine
ABCB1 (transporter); PDE5A (inhibitor; mechanism of action; pIC50 8.084; enzyme) -> udenafil
ABCB1 (transporter); TOP2A (inhibitor; mechanism of action; enzyme); ABCC1 (transporter) -> idarubicin
ABCB11 (pIC50 4.01; transporter) -> praziquantel
ABCB11 (pIC50 4.65; transporter) -> glafenine
ABCB11 (pIC50 4.94; transporter) -> fusidic acid
ABCB11 (pIC50 5.2; transporter); SLCO1B1 (inhibitor; pKi 5.7; transporter); SLCO1A2 (inhibitor; pKi 4.96; transporter) -> rifamycin
ABCB11 (pIC50 5.39; transporter) -> erythromycin propionate
ABCC8 (blocker; mechanism of action; ion channel); KCNJ11 (blocker; mechanism of action; ion channel) -> tolazamide
ABCC8 (blocker; mechanism of action; pIC50 7; ion channel); KCNJ11 (blocker; mechanism of action; pIC50 7; ion channel) -> mitiglinide
ABCC8 (blocker; mechanism of action; pKd 4.602; ion channel); KCNJ11 (blocker; mechanism of action; pKd 4.602; ion channel) -> carbutamide
ABCC8 (blocker; mechanism of action; pKd 5.046; ion channel); KCNJ11 (blocker; mechanism of action; pKd 5.046; ion channel) -> chlorpropamide
ABCC8 (blocker; mechanism of action; pKd 5.046; ion channel); KCNJ11 (blocker; mechanism of action; pKd 5.046; ion channel) -> tolbutamide
ABCC8 (blocker; mechanism of action; pKd 7.959; ion channel); KCNJ11 (blocker; mechanism of action; pKd 7.959; ion channel) -> glisoxepide
ABCC8 (blocker; mechanism of action; pKd 9.097; ion channel); KCNJ11 (blocker; mechanism of action; pKd 9.097; ion channel) -> glipizide
ABCC8 (blocker; mechanism of action; pKd 9; ion channel); KCNJ11 (blocker; mechanism of action; pKd 9; ion channel) -> gliquidone
ABCC8 (blocker; mechanism of action; pKi 4.639; ion channel); KCNJ11 (blocker; mechanism of action; pKi 4.639; ion channel) -> acetohexamide
ABCC8 (blocker; mechanism of action; pKi 6.46; ion channel); KCNJ11 (blocker; mechanism of action; pKi 6.46; ion channel); ABCC9 (blocker; pKi 4.99; ion channel) -> nateglinide
ABCC8 (blocker; mechanism of action; pKi 9.24; ion channel); KCNJ11 (blocker; mechanism of action; pKi 9.24; ion channel); ABCC9 (blocker; pKi 7.98; ion channel) -> glimepiride
ABCC9 (blocker; pKi 5.13; ion channel); KCNJ11 (blocker; pKi 5.13; ion channel); ABCC8 (blocker; mechanism of action; pKd 6.222; ion channel) -> gliclazide
ABCC9 (blocker; pKi 5.17; ion channel); KCNJ11 (blocker; pKi 5.17; ion channel); ABCC8 (blocker; mechanism of action; pKd 7.046; ion channel) -> glibornuride
ABCC9 (pEC50 5.45; ion channel); KCNMA1 (ion channel); KCNJ11 (opener; mechanism of action; pKi 6.49; ion channel) -> pinacidil
ABCG2 (pIC50 4.18; transporter) -> novobiocin
ABCG2 (pIC50 5.72; transporter) -> metochalcone
ABL1 (inhibitor; mechanism of action; pIC50 7.514; kinase) -> radotinib
ABL1 (pKi 5.34; kinase); KDR (pIC50 5.44; kinase) -> mebendazole
ACE (inhibitor; mechanism of action; enzyme) -> alacepril
ACE (inhibitor; mechanism of action; enzyme) -> temocapril
ACE (inhibitor; mechanism of action; pIC50 4.3; enzyme) -> enalapril
ACE (inhibitor; mechanism of action; pIC50 5; enzyme) -> imidapril
ACE (inhibitor; mechanism of action; pIC50 6.51; enzyme) -> benazepril
ACE (inhibitor; mechanism of action; pIC50 7.5; enzyme) -> enalaprilat
ACE (inhibitor; mechanism of action; pIC50 8.08; enzyme) -> quinapril
ACE (inhibitor; mechanism of action; pIC50 8.12; enzyme) -> trandolapril
